Set: maternal
Species: Homo sapiens
Database: Harmonizome dataset GeneRIF Biological Term Annotations
Set type: biological term
Association: gene-biological term associations from literature-supported statements describing functions of genes
Measurement: association by literature curation

Genes (444):
ABCA1, ABCB1, ABCD1, ABCG2, ACE, ACHE, ACO1, ACP1, ACVR2A, ADAM12, ADGRL3, ADH1B, ADH1C, ADIPOQ, ADM, AFP, AGER, AGT, AGTR1, AHR, AHRR, AK1, AKR1C3, ALDH2, ALS2,
AMH, ANGPT1, ANGPT2, ANGPTL6, ANKH, ANXA5, APC, APCDD1, APLN, APOH, AQP1, AQP9, ARG1, ARG2, ARSL, ATP10A, ATP1A1, ATP2B4, AVP, AVPR1A, AZGP1, AZU1, BDNF, BHMT, BHMT2,
BRCA1, BSG, BST1, C3, CADPS2, CALCA, CALR, CAT, CBS, CCL3, CCL5, CCR5, CD14, CD274, CD276, CD36, CD38, CD40, CD44, CD74, CD80, CD86, CDKN1C, CGA, CGB3,
CGB5, CHI3L1, CHIT1, CHRNA3, CHRNA5, CHRNA6, CHRNA7, CHRNB4, CMA1, COMT, COX4I1, CPA4, CR1, CRH, CRHBP, CRHR1, CRP, CRYBG1, CSH1, CSH2, CST3, CTCF, CTLA4, CTNNA3, CUL1,
CX3CR1, CXCL10, CXCL12, CXCL8, CYP11B2, CYP17A1, CYP19A1, CYP1A1, CYP1A2, CYP21A2, CYP24A1, CYP27B1, CYP2D6, CYP2E1, DEPTOR, DHFR, DLK1, DMD, DNAAF4, DNMT1, DNMT3B, DPPA3, DRD1, DRD2, DRD4,
EBAG9, EDN1, EFHC2, EGF, EGFL7, ELAVL2, ENG, ENHO, ENPP2, EP300, EPHB4, EPHX1, ERVW-1, ESR1, ESR2, ESRRG, ETFA, ETS2, F2, F2RL1, F3, F5, F7, FABP4, FADS1,
FADS2, FADS3, FAS, FASLG, FCER1A, FCGR2B, FGF1, FGF10, FGF2, FGF21, FLNB, FLT1, FMR1, FNDC5, FOLH1, FOLR1, FOXP2, FOXP3, FSTL3, FTO, GABRB3, GAS6, GCG, GCH1, GCK,
GCLM, GCM1, GH2, GHR, GHRL, GJA1, GJB2, GLUD1, GNAS, GNB3, GP1BA, GPBAR1, GPX1, GPX4, GRB10, GRID2, GRIK2, GRIK3, GRIN2B, GSTM1, GSTP1, GSTT1, GYPA, H19, HADHA,
HCRT, HIC1, HLA-A, HLA-C, HLA-DQB1, HLA-DRB1, HLA-DRB4, HLA-E, HLA-F, HLA-G, HMOX1, HNF1A, HPRT1, HSD11B2, HSD3B1, HSD3B2, HSP90B1, HTR2A, HTRA1, HTRA3, HTT, ICAM1, IDO1, IFNG, IGF1,
IGF1R, IGF2, IGF2R, IGFBP1, IGFBP3, IL10, IL1B, IL1RN, IL2RG, IL4, IL6, INHA, INHBA, INS, ITGB1, ITLN1, ITPK1, JAK3, JUN, KCNK9, KCNN3, KCNQ1, KCNQ1OT1, KDR, KIR3DL1,
KISS1, KL, KLF13, KLF14, KLRK1, KMT2A, KNG1, LAIR2, LCN2, LEF1, LEP, LEPR, LGALS1, LGALS13, LHCGR, LIPE, LIPG, LNPEP, LPL, LRP1, LVRN, MAOA, MAP1LC3A, MAPK14, MBL2,
MCCC1, MEG3, MEG8, MELK, MICA, MICB, MIF, MIR140, MIR141, MIR144, MIR145, MIR221, MIR223, MIR29A, MIR370, MIR377, MIR487B, MIR516A1, MIR516A2, MIRLET7A1, MMP9, MSX1, MSX2, MT-ND5, MT-TI,
MT-TM, MT2A, MTHFD1, MTHFR, MTOR, MTR, MTRR, MUC1, MUC16, MUSK, NAMPT, NAT1, NAT2, NELFCD, NEWENTRY, NFE2L2, NFKB1, NLGN4X, NLRP2, NLRP7, NMB, NOD2, NOS2, NOS3, NPPB,
NR3C1, NTRK2, NUCB2, OGG1, OGT, OPRM1, OSBPL1A, OSBPL5, OXT, OXTR, PAPPA, PAPPA2, PAX3, PAX7, PCMT1, PDCD1, PGF, PGR, PHF8, PHLDA2, PIGF, PLAC1, PLIN2, PLK4, POMC,
PON1, PON2, PPARG, PPARGC1A, PPP1R9A, PROC, PROZ, PSG1, PTGIR, PTHLH, PTPRC, PTX3, RAG1, RARRES2, RASSF1, RBP4, RELA, RETN, RFC1, RHD, RNASE3, RO60, RUNX2, RYR1, S100A9,
S100B, SCN1A, SCNN1B, SDHD, SELE, SELL, SERPINA12, SERPINA6, SERPINB2, SERPINB5, SGCE, SHMT1, SIRT3, SLC11A1, SLC19A1, SLC2A9, SLC38A2, SLC39A4, SLC40A1, SLC5A5, SLC67A1, SLC6A2, SLC6A3, SLC6A4, SLC6A6,
SPINK5, SPRY2, SRY, SYCP3, TAC3, TCF7L2, TCN1, TCN2, TCOF1, TEK, TFPI, TFPI2, TFRC, TGFA, TGFB1, TIMP1, TIMP2, TLR2, TLR4, TLR9, TNF, TNFRSF1A, TNFRSF8, TNFSF10, TP53,
TP63, TP73, TPH2, TPK1, TREM1, TRO, TSHB, TTR, TULP1, TYMS, UBE3A, VAPA, VCAM1, VDR, VEGFA, VWF, WDR1, WT1, ZNF189
